microRNA set: ACSF3
Species: Homo sapiens
Database: miEAA, miRTarBase mature

microRNAs (2):
hsa-miR-192-5p, hsa-miR-215-5p
